Gene list: PMC6512804 F6
Species: Homo sapiens
Database: Enrichr library PFOCR Pathways 2023
Study: PMC6512804
Set type: genes read from a pathway figure of a published paper
Resource: https://pfocr.wikipathways.org/

Genes (12):
VHL, AR, PTEN, APC, CASP3, FLNB, SHH, CUL2, SUFU, FH, CASP9, SMO
